# positive regulation of chondrocyte differentiation

Organism: Sus scrofa
Source: Gene Ontology annotations
Aspect: biological process
Evidence codes: IBA biological aspect of ancestor; IEA electronic annotation; ISS sequence or structural similarity

Any process that activates or increases the frequency, rate or extent of chondrocyte differentiation.

Genes annotated directly (4):
- GDF5 (growth differentiation factor 5): involved in, IBA; IEA
- SOX5 (SRY-box transcription factor 5): involved in, IBA; IEA
- SOX6 (SRY-box transcription factor 6): involved in, IBA; IEA
- SOX9 (SRY-box transcription factor 9): involved in, IBA; IEA; ISS

Genes annotated directly: involved in, IEA (5):
GDF6 LOXL2 PKDCC ZBTB16 ZNF219

Further genes annotated to more specific terms (1):
- SMAD7 (SMAD family member 7)

Identifier: GO:0032332
Synonyms: up regulation of chondrocyte differentiation; up-regulation of chondrocyte differentiation; upregulation of chondrocyte differentiation
Parent terms: is a regulation of chondrocyte differentiation; is a positive regulation of cell differentiation; is a positive regulation of cartilage development
Regulates: positively regulates chondrocyte differentiation
Child terms with annotated genes: positive regulation of chondrocyte development (1)
